Gene list: PMC9203705-10.1182-2021014723 bloodbld2021014723-suppl2.xlsx-Supp Table 5-Supplementary Table 5 List Of Genes Identified By WGCNA Corresponding To The CDX2 UBTF Cluster CDX2
Species: Homo sapiens
Database: Enrichr library Rummagene transcription factors
Study: PMC9203705
Set type: gene sets mined from supplementary tables of open-access papers
Resource: https://rummagene.com/

Genes (206):
ABCB4, ADARB2, ADCY1, ADGRB2, ADGRL3, AKAP12, ANTXR1, APBA1, APBB2, ARHGAP42, ARRDC4, ASIC1, BCAR3, BEND7, BIVM, BMP3, CA8, CACHD1, CACNA2D1, CAP2, CD209, CDCP1, CDH13, CDH2, CDH4,
CDH7, CDX2, CEP70, CHRNA3, CHRNB4, CLEC4A, CNKSR3, COL24A1, COL27A1, CYB5R2, DAPK1, DAPL1, DLG5, DMRTA1, DMXL2, DNAH11, DPF3, DSEL, DSG2, EMCN, ENOX1, EXT1, EYA4, FAIM, FAM110C,
FAM171B, FAT1, FAT3, FCGR2A, FCGR2B, FCGR2C, FGD1, FGFR1, FJX1, FKBP9, FNDC5, FRZB, FST, FSTL4, FSTL5, GFRA1, GNAI1, GNG11, GRIP1, HHIP, HMGA2, HOMER1, HS3ST3B1, IGF1R, IL12RB2,
IRS1, ITGA6, JCAD, KALRN, KAZN, KCNK3, KCNMB3, KHDRBS2, KIAA1217, KIAA1549, KIAA1549L, KLHL29, LARGE1, LGR5, LIMCH1, LIMS1, LRFN2, LRRC3B, LRRN1, LYSMD2, MAGI1, MAMLD1, MAN1A1, MARK1, MAST4,
MDGA1, MECOM, MEGF11, MOXD1, MPIG6B, MPPED2, MTCL1, NADK2, NAV2, NEBL, NETO1, NPNT, NPR3, NR6A1, NRG3, NSUN7, NTN1, NTRK3, OPRK1, OR13A1, OVCH2, PABPC4L, PARD6G, PCDH10, PCDH17,
PCDH9, PCLO, PDGFC, PHYH, PITPNC1, PLCB4, PLD5, PLXNA2, POU4F1, PPM1L, PPP1R14C, PPP1R9A, PREX2, PRKD1, PRKG1, PRL, PTGDR, PTPRD, PTPRG, PTPRK, PYGO1, RANBP3L, RASAL2, RASSF8, RBM24,
RGMB, RNF150, RYR3, SBSPON, SCN3B, SDC2, SDK1, SEMA5B, SEMA6D, SETBP1, SEZ6L, SHE, SHROOM3, SIPA1L2, SLC12A3, SLC16A9, SLC41A1, SLC4A8, SLC6A20, SLIT2, SLITRK4, SLITRK5, SMAD1, SNX25, SPATS2L,
SPEF2, SPON1, SPP1, SPRY4, STAP1, STK33, TBC1D9, TFPI, THSD7A, TINAGL1, TMOD2, TMPRSS15, TNFSF4, TRIM24, TSPYL5, TUSC3, TXLNB, TXNRD3, UCHL1, UNC79, UST, VAV3, XKR4, ZNF107, ZNF121,
ZNF208, ZNF532, ZNF729, ZNF91, ZNF99, ZSWIM6
